Organism: Homo sapiens
Source: miEAA, NPInter mature

microRNAs (2):
hsa-miR-186-3p, hsa-miR-193b-3p

microRNA set: XRCC1
